Organism: Homo sapiens
Source: Enrichr library TRANSFAC and JASPAR PWMs (part 4 of 4)
Set type: genes with a predicted binding motif of a transcription factor near the promoter
Resource: http://jaspar.genereg.net/html/DOWNLOAD/

Genes, continued:
SBDS, SBDSP1, SBF2, SBNO1, SBSN, SC5D, SCAF11, SCAMP1, SCAMP5, SCAND3, SCAPER, SCARA5, SCARNA11, SCARNA12, SCARNA14, SCARNA17, SCARNA2, SCARNA22, SCARNA27, SCARNA3, SCARNA5, SCD, SCEL, SCFD1, SCG2,
SCGB1C1, SCGB1D2, SCGB1D4, SCGB2A1, SCGB2A2, SCGB2B2, SCGN, SCHIP1, SCIMP, SCIN, SCMH1, SCN10A, SCN1B, SCN3A, SCN4A, SCN4B, SCN8A, SCN9A, SCNN1A, SCO2, SCOC, SCP2, SCRIB, SCRN1, SCRT1,
SCUBE2, SCUBE3, SCX, SCYL2, SDC1, SDCBP, SDF2, SDF2L1, SDHAF3, SDHC, SDHD, SDR16C5, SDR39U1, SEC13, SEC14L1, SEC14L5, SEC23A, SEC23IP, SEC24D, SEC31A, SEC31B, SEC61G, SEC62, SECISBP2, SEL1L,
SELE, SELENOF, SELENOM, SELENOO, SELENOP, SELENOW, SELL, SELP, SEM1, SEMA3C, SEMA3E, SEMA3F, SEMA4A, SEMA4B, SEMA4D, SEMA4F, SEMA4G, SEMA5B, SEMA6A, SEMA6C, SEMA6D, SEMA7A, SENP1, SENP7, SENP8,
SEPHS1, SEPT5-GP1BB, SEPTIN10, SEPTIN4, SEPTIN7P9, SEPTIN8, SEPTIN9, SERAC1, SERF1A, SERF1B, SERF2, SERGEF, SERHL, SERINC2, SERINC3, SERINC4, SERPINA10, SERPINA12, SERPINA4, SERPINB1, SERPINB11, SERPINB12, SERPINB13, SERPINB3, SERPINB7,
SERPINB8, SERPINB9, SERPIND1, SERPINE1, SERPINE2, SERPINF2, SERPING1, SERPINH1, SERTAD1, SERTAD4-AS1, SESN1, SESN2, SESN3, SESTD1, SET, SETBP1, SETD4, SETD6, SETDB2, SEZ6, SEZ6L, SF1, SF3A3, SFMBT1, SFPQ,
SFT2D1, SFT2D3, SFTA2, SFTPA2, SFTPB, SFTPC, SFTPD, SFXN1, SFXN4, SGCZ, SGF29, SGK1, SGK2, SGMS1, SGO1, SGO2, SGPL1, SGPP2, SGSH, SGSM2, SGSM3, SH2B1, SH2B2, SH2D1B, SH2D3C,
SH2D4A, SH2D7, SH3BP2, SH3D19, SH3GL1, SH3GL1P2, SH3GL2, SH3PXD2B, SH3RF3, SH3TC2, SH3YL1, SHANK3, SHB, SHC3, SHD, SHISA2, SHISA3, SHISA6, SHISA7, SHISAL2B, SHOC1, SHPK, SHPRH, SHROOM2, SHROOM3,
SHROOM4, SHTN1, SIAE, SIAH1, SIAH2, SIAH3, SIGIRR, SIGLEC1, SIGLEC11, SIGLEC12, SIGLEC15, SIGLEC17P, SIGLEC7, SIGLEC8, SIGLECL1, SIK1, SIK2, SIKE1, SIM1, SIPA1L1, SIPA1L2, SIRAL2, SIRPA, SIRPB1, SIRPG,
SIRT2, SIRT4, SIRT6, SIT1, SIVA1, SIX2, SKA1, SKA3, SKAP2, SKIC2, SKIC3, SKIC8, SKIDA1, SKINT1L, SLA, SLA2, SLAIN1, SLAIN2, SLAMF7, SLAMF8, SLC10A1, SLC10A3, SLC10A5, SLC11A1, SLC11A2,
SLC12A1, SLC12A3, SLC12A4, SLC12A5, SLC12A9, SLC13A3, SLC13A5, SLC14A1, SLC14A2, SLC15A1, SLC15A3, SLC15A4, SLC16A10, SLC16A11, SLC16A14, SLC16A3, SLC16A4, SLC16A7, SLC16A9, SLC17A3, SLC17A6, SLC17A8, SLC18A1, SLC18A2, SLC19A3,
SLC1A2, SLC1A5, SLC20A2, SLC22A10, SLC22A13, SLC22A14, SLC22A16, SLC22A17, SLC22A23, SLC22A25, SLC22A3, SLC22A6, SLC22A7, SLC22A9, SLC23A2, SLC24A1, SLC24A2, SLC24A4, SLC24A5, SLC25A1, SLC25A11, SLC25A13, SLC25A14, SLC25A17, SLC25A2,
SLC25A20, SLC25A21, SLC25A22, SLC25A23, SLC25A25, SLC25A26, SLC25A30, SLC25A31, SLC25A34, SLC25A38, SLC25A3P1, SLC25A40, SLC25A44, SLC25A46, SLC25A48, SLC25A51P1, SLC25A53, SLC26A8, SLC27A5, SLC28A2, SLC2A11, SLC2A12, SLC2A13, SLC2A2, SLC2A3,
SLC2A5, SLC2A7, SLC30A1, SLC30A10, SLC30A7, SLC30A8, SLC31A1, SLC31A2, SLC33A1, SLC34A2, SLC34A3, SLC35A5, SLC35B1, SLC35B2, SLC35B3, SLC35B4, SLC35D2, SLC35E1, SLC35E3, SLC35F1, SLC35F3, SLC35G5, SLC36A1, SLC36A2, SLC38A1,
SLC38A5, SLC38A6, SLC38A7, SLC39A1, SLC39A10, SLC39A2, SLC39A8, SLC39A9, SLC3A1, SLC41A1, SLC41A2, SLC41A3, SLC43A2, SLC43A3, SLC44A2, SLC44A4, SLC44A5, SLC45A1, SLC45A4, SLC46A3, SLC48A1, SLC4A10, SLC4A11, SLC4A2, SLC4A5,
SLC52A1, SLC52A3, SLC5A1, SLC5A2, SLC5A6, SLC5A7, SLC5A8, SLC66A1LP, SLC66A2, SLC67A2, SLC68A1, SLC6A1, SLC6A10P, SLC6A12, SLC6A13, SLC6A15, SLC6A17, SLC6A18, SLC6A2, SLC6A9, SLC71A1, SLC7A10, SLC7A11, SLC7A2, SLC7A4,
SLC7A6, SLC7A7, SLC7A8, SLC8A1, SLC8A3, SLC8B1, SLC9A3, SLC9B2, SLC9D1, SLCO1A2, SLCO1B3, SLCO1C1, SLCO2A1, SLCO2B1, SLCO3A1, SLCO5A1, SLCO6A1, SLED1, SLF1, SLFN12L, SLFN14, SLIRP-OT1, SLIT3, SLITRK2, SLITRK3,
SLITRK4, SLITRK5, SLN, SLU7, SLURP1, SLX1A-SULT1A3, SLX1B-SULT1A4, SLX4, SLX4IP, SMAD1, SMAD5-AS1, SMAD6, SMAP1, SMAP2, SMARCA1, SMARCA2, SMARCA4, SMARCA5, SMARCC1, SMC2, SMC4, SMCHD1, SMCO1, SMCO2, SMCP,
SMDT1, SMIM10L2B, SMIM11, SMIM12, SMIM19, SMIM29, SMIM43, SMN1, SMN2, SMO, SMOC2, SMPD1, SMPD2, SMPDL3B, SMR3B, SMTNL1, SMTNL2, SMU1, SMUG1, SMYD1, SMYD2, SMYD3, SNAI1, SNAI2, SNAI3-AS1,
SNAP47, SNAPC2, SNAPC3, SNAPIN, SNAR-A1, SNAR-A10, SNAR-A11, SNAR-A12, SNAR-A13, SNAR-A14, SNAR-A2, SNAR-A3, SNAR-A4, SNAR-A5, SNAR-A6, SNAR-A7, SNAR-A8, SNAR-A9, SNAR-C4, SNAR-F, SNAR-G1, SNAR-H, SNAR-I, SNCA, SNCAIP,
SND1, SND1-IT1, SNF8, SNHG14, SNHG20, SNHG5, SNHG6, SNHG8, SNHG9, SNIP1, SNORA1, SNORA10, SNORA11D, SNORA11E, SNORA12, SNORA14B, SNORA15, SNORA16B, SNORA19, SNORA23, SNORA24, SNORA27, SNORA2A, SNORA2C, SNORA33,
SNORA35, SNORA4, SNORA46, SNORA47, SNORA55, SNORA5A, SNORA63, SNORA68, SNORA70B, SNORA70C, SNORA70E, SNORA70F, SNORA71A, SNORA71B, SNORA71C, SNORA71D, SNORA72, SNORA77, SNORA78, SNORA79, SNORA8, SNORA80A, SNORA80B, SNORA80E, SNORD103A,
SNORD103B, SNORD105, SNORD108, SNORD109A, SNORD109B, SNORD111, SNORD113-2, SNORD113-4, SNORD113-5, SNORD113-6, SNORD114-11, SNORD114-15, SNORD114-16, SNORD114-19, SNORD114-20, SNORD114-21, SNORD114-24, SNORD114-25, SNORD114-26, SNORD114-28, SNORD114-29, SNORD114-30, SNORD114-4, SNORD114-5, SNORD114-6,
SNORD114-9, SNORD115-1, SNORD115-10, SNORD115-11, SNORD115-12, SNORD115-13, SNORD115-16, SNORD115-17, SNORD115-18, SNORD115-19, SNORD115-2, SNORD115-25, SNORD115-29, SNORD115-30, SNORD115-31, SNORD115-35, SNORD115-36, SNORD115-37, SNORD115-39, SNORD115-41, SNORD115-43, SNORD115-44, SNORD115-5, SNORD115-7, SNORD115-8,
SNORD115-9, SNORD116-1, SNORD116-10, SNORD116-11, SNORD116-12, SNORD116-13, SNORD116-14, SNORD116-16, SNORD116-18, SNORD116-2, SNORD116-23, SNORD116-25, SNORD116-28, SNORD116-3, SNORD116-4, SNORD116-5, SNORD116-6, SNORD116-7, SNORD116-8, SNORD116-9, SNORD121A, SNORD121B, SNORD124, SNORD125, SNORD127,
SNORD12B, SNORD18B, SNORD18C, SNORD19, SNORD19B, SNORD1A, SNORD1B, SNORD21, SNORD22, SNORD23, SNORD26, SNORD28, SNORD30, SNORD31, SNORD32A, SNORD32B, SNORD34, SNORD35A, SNORD38A, SNORD41, SNORD42B, SNORD45B, SNORD47, SNORD49B, SNORD4A,
SNORD4B, SNORD5, SNORD50A, SNORD50B, SNORD58A, SNORD58C, SNORD59B, SNORD6, SNORD61, SNORD62A, SNORD62B, SNORD63, SNORD67, SNORD69, SNORD74, SNORD76, SNORD78, SNORD8, SNORD83A, SNORD88A, SNORD88B, SNORD88C, SNORD9, SNORD91A, SNORD94,
SNORD96A, SNORD99, SNRNP200, SNRNP48, SNRNP70, SNRPA1, SNRPB2, SNRPC, SNRPD3, SNRPG, SNRPN, SNTB1, SNTN, SNURF, SNX10, SNX12, SNX13, SNX14, SNX17, SNX18, SNX19, SNX2, SNX20, SNX24, SNX25,
SNX29, SNX3, SNX32, SNX33, SNX5, SNX8, SOAT1, SOCS2, SOCS4, SOCS5, SOD1, SOD2, SOFU1, SORBS2, SORBS3, SORCS3, SORD, SORL1, SORT1, SOST, SOWAHA, SOWAHC, SOWAHD, SOX1, SOX11,
SOX12, SOX13, SOX14, SOX15, SOX17, SOX3, SOX6, SP1, SP110, SP5, SP9, SPACA4, SPACA6, SPACA7, SPAG1, SPAG11A, SPAG11B, SPAG16, SPAG7, SPAM1, SPANXA1, SPANXA2, SPANXC, SPANXN1, SPANXN3,
SPANXN4, SPANXN5, SPARCL1, SPART, SPATA13, SPATA19, SPATA2, SPATA21, SPATA22, SPATA24, SPATA31C1, SPATA31C2, SPATA31D1, SPATA31D3, SPATA31D4, SPATA31D5P, SPATA31E1, SPATA31F1, SPATA31G1, SPATA41, SPATA45, SPATA6, SPATA6L, SPATA8, SPATC1L,
SPC25, SPDL1, SPDYA, SPDYC, SPDYE3, SPDYE4, SPDYE6, SPECC1L, SPEF2, SPEG, SPG21, SPG7, SPHK2, SPI1, SPIC, SPICE1, SPIDR, SPIN2B, SPIN3, SPIN4, SPINK1, SPINK4, SPINT1, SPIRE1, SPMIP5,
SPMIP6, SPMIP7, SPN, SPNS3, SPOCK1, SPON1, SPON2, SPOPL, SPP2, SPPL2B, SPPL3, SPR, SPRED2, SPRED3, SPRING1, SPRR2D, SPRR2E, SPRR2F, SPRR3, SPRR4, SPRTN, SPRY3, SPRYD4, SPRYD7, SPSB2,
SPSB3, SPSB4, SPTA1, SPTAN1, SPTLC1, SPTLC2, SPTSSB, SPTY2D1, SPX, SPZ1, SQOR, SQSTM1, SRA1, SRARP, SRC, SRCIN1, SREBF1, SREK1, SRGN, SRL, SRMS, SRP14, SRP19, SRP72, SRPK2,
SRPRB, SRRM3, SRRM4, SRRM5, SRSF7, SRXN1, SRY, SS18L1, SSBP3, SSC4D, SSH1, SSPN, SSR3, SSTR1, SSTR5, SSX2, SSX2B, SSX2IP, SSX3, SSX5, SSX6P, ST13P4, ST14, ST18, ST3GAL3,
ST3GAL4, ST6GAL1, ST6GALNAC1, ST6GALNAC2, ST6GALNAC5, ST7, ST7-AS2, ST7-OT4, ST8SIA4, STAB2, STAC, STAG1, STAG3L1, STAG3L2, STAG3L3, STAG3L4, STAM, STAM2, STAMBP, STAP2, STARD10, STARD13, STARD4, STARD6, STARD7,
STARD8, STAT1, STAT2, STAT5A, STAT6, STATH, STAU2, STC2, STEAP4, STEEP1, STH, STIM1, STIM2, STIMATE, STIMATE-MUSTN1, STK10, STK11, STK11IP, STK16, STK17A, STK17B, STK26, STK32A, STK33, STK36,
STK4, STMN1, STMN2, STMN3, STMP1, STOM, STOML1, STOML3, STON1-GTF2A1L, STON2, STOX2, STPG1, STPG4, STRA6, STRA8, STRAP, STRC, STRIP1, STRIP2, STRN3, STT3B, STX11, STX12, STX6, STX8,
STXBP1, STXBP4, STXBP6, STYX, SUCNR1, SUDS3, SUGCT, SUGP1, SUGT1P1, SULF1, SULF2, SULT1A1, SULT1A3, SULT1A4, SULT1C4, SULT2A1, SULT2B1, SUMF2, SUMO1P3, SUMO4, SUN1, SUN2, SUN3, SUN5, SUPT20HL1,
SUPT20HL2, SUPT4H1, SURF4, SURF6, SUV39H1, SUV39H2, SUZ12, SV2B, SVIL, SVIP, SVOP, SVOPL, SWT1, SYAP1, SYBU, SYCE1, SYCE1L, SYCE3, SYCP3, SYDE2, SYF2, SYK, SYMPK, SYN2, SYNCRIP,
SYNDIG1L, SYNE1, SYNE2, SYNE3, SYNGR1, SYNJ2, SYNJ2BP, SYNJ2BP-COX16, SYNM, SYNPO, SYNPO2, SYNPR, SYNRG, SYP, SYPL1, SYS1, SYT1, SYT10, SYT14, SYT14L, SYT15, SYT6, SYT7, SYTL2, SYTL4,
SYTL5, SYVN1, SZT2, TAAR2, TAAR3P, TAAR8, TAAR9, TAB1, TAB2, TAC4, TACC1, TACC2, TACO1, TACR1, TACR3, TACSTD2, TADA2A, TADA2B, TAF1, TAF10, TAF1B, TAF1L, TAF4B, TAF6, TAF7,
TAF7L, TAF9, TAF9B, TAFA1, TAFA2, TAFA3, TAFA4, TAFA5, TAFAZZIN, TAGAP, TAGLN, TAGLN3, TAL1, TAMALIN, TANC1, TANC2, TAOK3, TAP1, TAPT1, TARBP1, TARDBP, TARM1, TAS1R1, TAS2R1, TAS2R10,
TAS2R14, TAS2R16, TAS2R20, TAS2R39, TAS2R40, TAS2R7, TAS2R8, TASL, TASOR, TATDN2, TBATA, TBC1D10A, TBC1D15, TBC1D19, TBC1D20, TBC1D21, TBC1D25, TBC1D26, TBC1D29P, TBC1D3, TBC1D3F, TBC1D4, TBC1D8, TBC1D9B, TBCB,
TBCK, TBK1, TBL1XR1, TBP, TBPL2, TBX10, TBX15, TBX19, TBX22, TBX5, TBXT, TC2N, TCAF1, TCAF2, TCAIM, TCAM1P, TCEA2, TCEAL2, TCEAL3, TCEAL6, TCEAL7, TCEAL9, TCEANC, TCF12, TCF19,
TCF20, TCF4, TCF7, TCHH, TCIM, TCL1A, TCL1B, TCOF1, TCP1, TCP10L, TCP10L2, TCP11L1, TCP11L2, TCTN3, TDO2, TDP2, TDRD10, TDRD3, TDRD5, TDRD6, TEAD1, TEAD3, TECPR1, TECTB, TEDC1,
TEF, TEKT4, TELO2, TENT2, TENT4A, TENT5A, TENT5B, TENT5C, TEP1, TEPSIN, TERB1, TERC, TES, TESPA1, TET1, TET2, TET3, TEX11, TEX13A, TEX13B, TEX26, TEX264, TEX36, TEX44, TEX56P,
TEX9, TFAM, TFAMP1, TFAP2A, TFAP2B, TFAP2E, TFB1M, TFDP1, TFDP2, TFDP3, TFF1, TFF3, TFG, TFIP11, TFPI, TFPI2, TFR2, TFRC, TG, TGFB1, TGFB2, TGFBR2, TGIF2, TGIF2-RAB5IF, TGM2,
TGM4, TGM5, TGM6, THADA, THAP1, THAP12, THAP2, THAP5, THAP6, THAP7, THAP8, THAP9, THBS3, THBS4, THEMIS, THOC2, THOC3, THOC5, THOC7, THRA, THUMPD1, THUMPD3, TIA1, TIAL1, TIAM1,
TIAM2, TICRR, TIE1, TIGAR, TIGD5, TIGD7, TIMCC, TIMM10, TIMM17B, TIMM22, TIMM23, TIMM29, TIMM8B, TIMMDC1, TIMP2, TIMP4, TINAGL1, TIPARP, TIPE1, TJAP1, TJP1, TJP2, TK1, TK2, TKT,
TKTL1, TKTL2, TLCD1, TLCD3B, TLCD4, TLE4, TLE5, TLK1, TLL2, TLN1, TLR1, TLR2, TLR8, TLR9, TLX1, TLX1NB, TM2D2, TM4SF1, TM4SF20, TM6SF1, TM6SF2, TM7SF2, TM9SF4, TMA7, TMBIM1,
TMBIM4, TMBIM6, TMC2, TMC5, TMC7, TMCC1, TMCC2, TMCO1, TMCO2, TMCO5A, TMCO6, TMED10, TMED11P, TMED5, TMED6, TMED7, TMED7-TICAM2, TMED8, TMED9, TMEFF2, TMEM100, TMEM101, TMEM105, TMEM106B, TMEM106C,
TMEM107, TMEM109, TMEM115, TMEM121B, TMEM125, TMEM126A, TMEM128, TMEM131, TMEM132A, TMEM132D, TMEM132E, TMEM135, TMEM138, TMEM139, TMEM140, TMEM143, TMEM144, TMEM147, TMEM14B, TMEM14C, TMEM14EP, TMEM150C, TMEM156, TMEM158, TMEM160,
TMEM161B, TMEM163, TMEM164, TMEM165, TMEM167A, TMEM168, TMEM17, TMEM170B, TMEM175, TMEM176A, TMEM177, TMEM178A, TMEM18, TMEM182, TMEM184A, TMEM185B, TMEM187, TMEM190, TMEM196, TMEM200B, TMEM201, TMEM205, TMEM212, TMEM215, TMEM216,
TMEM217, TMEM225, TMEM231, TMEM234, TMEM235, TMEM237, TMEM242, TMEM243, TMEM252, TMEM253, TMEM254, TMEM258, TMEM259, TMEM272, TMEM38B, TMEM39A, TMEM40, TMEM41B, TMEM42, TMEM43, TMEM45A, TMEM45B, TMEM47, TMEM50A, TMEM50B,
TMEM51, TMEM52B, TMEM53, TMEM60, TMEM62, TMEM63A, TMEM63C, TMEM64, TMEM65, TMEM68, TMEM71, TMEM72, TMEM82, TMEM86B, TMEM87A, TMEM8B, TMEM92, TMEM94, TMEM95, TMEM97, TMEM98, TMIGD1, TMIGD2, TMOD4, TMPO,
TMPPE, TMPRSS11B, TMPRSS11D, TMPRSS11F, TMPRSS13, TMPRSS3, TMPRSS4, TMSB10, TMSB4X, TMSB4XP8, TMSB4Y, TMTC1, TMTC2, TMTC3, TMUB1, TMX1, TMX2, TMX2-CTNND1, TMX3, TNF, TNFAIP1, TNFRSF11A, TNFRSF18, TNFRSF19, TNFRSF1A,
TNFRSF21, TNFRSF8, TNFRSF9, TNFSF10, TNFSF13, TNFSF13B, TNFSF15, TNFSF4, TNFSF9, TNIK, TNIP1, TNIP2, TNIP3, TNK2, TNKS, TNMD, TNNC1, TNNI3K, TNNT2, TNNT3, TNPO2, TNRC6B, TNS1, TNS2, TNS3,
TNXB, TOB1, TOGARAM1, TOLLIP, TOMM20L, TOMM40, TOMM40L, TOMM6, TOMM70, TOP1MT, TOP1P1, TOP1P2, TOP2A, TOP2B, TOP3B, TOPBP1, TOR1AIP1, TOR1AIP2, TOR1B, TOR3A, TOX, TOX2, TOX3, TP53, TP53AIP1,
TP53BP1, TP53BP2, TP53I11, TP53RK, TP53TG5, TP63, TP73, TPBG, TPD52, TPD52L3, TPI1, TPI1P3, TPM3, TPM4, TPO, TPP1, TPR, TPRA1, TPRG1, TPSAB1, TPST1, TPST2, TPT1, TPTE2P3, TPTEP1,
TPX2, TRABD, TRABD2A, TRAF1, TRAF3IP2, TRAF4, TRAF6, TRAK1, TRAM1L1, TRAM2, TRAPPC10, TRAPPC11, TRAPPC12, TRAPPC13, TRAPPC2, TRAPPC5, TRAT1, TREH, TREM1, TREML2, TREML4, TREML5P, TRHDE, TRIAP1, TRIB1,
TRIB3, TRIM11, TRIM14, TRIM16, TRIM17, TRIM2, TRIM23, TRIM25, TRIM26, TRIM27, TRIM31, TRIM32, TRIM34, TRIM39-RPP21, TRIM40, TRIM41, TRIM42, TRIM43, TRIM46, TRIM47, TRIM48, TRIM5, TRIM51, TRIM55, TRIM56,
TRIM6, TRIM62, TRIM66, TRIM7, TRIM71, TRIM77, TRIO, TRIOBP, TRIP11, TRIP13, TRIP6, TRIQK, TRIR, TRMO, TRMT10B, TRMT11, TRMT112, TRMT1L, TRMT2B, TRMT61A, TRMT61B, TRMT9B, TRO, TROAP, TRPA1,
TRPC3, TRPC5, TRPM2, TRPM3, TRPM6, TRPM8, TRPT1, TRPV1, TRPV4, TRPV6, TRRAP, TSC2, TSC22D1, TSEN15, TSGA10, TSHZ2, TSIX, TSKU, TSLIG3A, TSLP, TSNARE1, TSNAX, TSNAX-DISC1, TSPAN11, TSPAN12,
TSPAN15, TSPAN16, TSPAN19, TSPAN31, TSPAN4, TSPAN9, TSPOAP1, TSPY1, TSPY2, TSPY3, TSPY4, TSPYL2, TSPYL3, TSSK1B, TSSK4, TTBK1, TTC12, TTC13, TTC14, TTC19, TTC22, TTC27, TTC29, TTC3, TTC31,
TTC39B, TTC41P, TTC5, TTC7A, TTC8, TTC9B, TTC9C, TTI1, TTI2, TTLL11, TTLL12, TTLL13, TTLL2, TTLL6, TTR, TTTY11, TTTY13, TTTY16, TTTY17A, TTTY17B, TTTY17C, TTTY1B, TTTY2, TTTY2B, TTTY6,
TTTY6B, TTTY8, TTTY8B, TTTY9A, TTTY9B, TUB, TUBA1B, TUBA3E, TUBA8, TUBAL3, TUBB1, TUBB2A, TUBB3, TUBB4B, TUBE1, TUBG1, TUFM, TUG1, TULP1, TULP3, TUSC2, TUSC3, TUSC7, TUT1, TVP23A,
TVP23B, TVP23C, TVP23C-CDRT4, TXLNGY, TXN2, TXNDC11, TXNDC15, TXNDC17, TXNDC2, TXNDC5, TXNDC8, TXNDC9, TXNRD1, TXNRD2, TXNRD3, TYMP, TYMS, TYRO3, TYRO3P, TYRP1, TYSND1, TYW5, U2AF1L4, UACA, UAP1L1,
UBA3, UBA5, UBA6, UBA6-DT, UBASH3B, UBC, UBE2A, UBE2C, UBE2D3, UBE2DNL, UBE2E1, UBE2E2, UBE2E3, UBE2G2, UBE2I, UBE2J1, UBE2L6, UBE2M, UBE2MP1, UBE2NL, UBE2Q1, UBE2Q2, UBE2Q2P1, UBE2QL1, UBE2V1,
UBE2V2, UBE3A, UBE3B, UBL3, UBL4A, UBL7, UBN2, UBP1, UBQLN2, UBQLN3, UBR1, UBR2, UBR4, UBTD1, UBTD2, UBTF, UBTFL1, UBXN1, UBXN11, UBXN4, UBXN6, UBXN7, UCA1, UCHL1, UCHL3,
UCHL5, UCKL1, UCN2, UFL1, UFM1, UGDH, UGT1A1, UGT1A10, UGT1A3, UGT1A5, UGT1A6, UGT1A7, UGT1A9, UGT2A2, UGT2B11, UGT2B15, UGT2B17, UGT2B28, UGT2B4, UGT3A1, UGT8, UHMK1, UHRF1, UIMC1, ULBP1,
ULBP2, ULK2, UMODL1-AS1, UNC119, UNC119B, UNC13B, UNC13C, UNC13D, UNC45A, UNC50, UNC5CL, UNC93A, UNCX, UNG, UNKL, UPF3A, UPK1B, UPK2, UPK3B, UPP1, UPP2, UQCC2, UQCC3, UQCC4, UQCRB,
UQCRC1, UQCRFS1, URAD, URB2, UROS, USB1, USF1, USF2, USF3, USH1G, USH2A, USHBP1, USP1, USP14, USP17L2, USP17L6P, USP17L9P, USP2, USP20, USP21, USP22, USP24, USP26, USP29, USP31,
USP32, USP35, USP36, USP42, USP45, USP46, USP49, USP50, USP53, USP6NL, USP8, USPL1, UTP14C, UTY, UVSSA, UXS1, VAC14, VAMP1, VAMP2, VAMP3, VAMP4, VAMP5, VAMP7, VAMP8, VANGL1,
VANGL2, VAPB, VARS1, VARS2, VASH2, VAT1L, VAV2, VAV3, VBP1, VCAN, VCF1, VCP, VCPIP1, VCX, VCY, VCY1B, VDAC2, VDAC3, VDR, VEGFA, VEGFD, VEPH1, VGF, VGLL1, VGLL2,
VHLL, VIL1, VILL, VIM, VIP, VIPAS39, VIPR2, VIT, VLDLR, VMA12, VMA21, VMA22, VN1R5, VNN2, VNN3P, VOPP1, VPREB1, VPS13D, VPS16, VPS18, VPS26B, VPS26C, VPS28, VPS36, VPS37C,
VPS39, VPS4B, VPS52, VPS53, VRK1, VRK2, VRTN, VSNL1, VSTM2A, VSTM2B, VSTM5, VSX2, VTA1, VTCN1, VTI1A, VTRNA1-1, VTRNA1-3, VWA2, VWA3B, VWA5A, VWA5B1, VWA5B2, VWDE, VXN, WAC,
WAPL, WASF3, WASH2P, WASHC1, WASHC2A, WASHC2C, WASHC5, WBP11P1, WBP4, WDCP, WDFY1, WDFY3-AS2, WDHD1, WDR12, WDR17, WDR20, WDR24, WDR25, WDR26, WDR31, WDR35, WDR37, WDR4, WDR41, WDR45B,
WDR48, WDR5, WDR53, WDR55, WDR6, WDR62, WDR64, WDR7, WDR72, WDR73, WDR74, WDR81, WDR82, WDR83OS, WDR89, WDR90, WDR97, WDSUB1, WFDC1, WFDC13, WFDC2, WFDC21P, WFIKKN2, WFS1, WHAMM,
WHAMMP2, WHAMMP3, WHR1, WHRN, WIF1, WIPF1, WIPI1, WIZ, WLS, WNK1, WNK3, WNK4, WNT10A, WNT10B, WNT11, WNT2, WNT3A, WNT4, WNT5B, WNT6, WNT7A, WNT7B, WNT8A, WNT8B, WNT9A,
WNT9B, WRAP53, WRAP73, WSB1, WT1-AS, WTAP, WTIP, WWOX, WWP1, WWP2, XIRP1, XKR5, XKR8, XKRY, XKRYP7, XPA, XPNPEP1, XPO1, XPO6, XPOT, XRCC1, XRCC2, XRCC5, XRRA1, XTBD1,
XXYLT1, XYLB, XYLT2, YAF2, YARS1, YBX1, YEATS2, YEATS4, YIPF4, YIPF7, YPEL1, YPEL3, YPEL4, YTHDC1, YTHDF1, YTHDF2, YWHAB, YWHAH-AS1, YWHAQ, YWHAZ, YY1, YY1AP1, YY2, ZAN, ZBED10P,
ZBED2, ZBED3, ZBED5, ZBED6, ZBED8, ZBED8L, ZBTB1, ZBTB10, ZBTB14, ZBTB16, ZBTB17, ZBTB18, ZBTB2, ZBTB20, ZBTB22, ZBTB32, ZBTB33, ZBTB35, ZBTB37, ZBTB39, ZBTB4, ZBTB40, ZBTB41, ZBTB43, ZBTB46,
ZBTB49, ZBTB5, ZBTB8A, ZC3H10, ZC3H12D, ZC3H13, ZC3H14, ZC3H15, ZC3H6, ZC3H8, ZCCHC18, ZCCHC2, ZCCHC4, ZCWPW1, ZCWPW2, ZDHHC12, ZDHHC13, ZDHHC14, ZDHHC18, ZDHHC20, ZDHHC21, ZDHHC22, ZDHHC24, ZDHHC4, ZDHHC6,
ZFAND2A, ZFAND3, ZFAND6, ZFAT, ZFP1, ZFP36L1, ZFP36L2, ZFP42, ZFP57, ZFP62, ZFP64, ZFP69, ZFP82, ZFP92, ZFPM1, ZFPM2, ZFR, ZFTRAF1, ZFX, ZFY, ZFYVE21, ZFYVE28, ZG16B, ZGPAT, ZGRF1,
ZHX1, ZIC4, ZIM2, ZIM3, ZKSCAN1, ZKSCAN2, ZKSCAN5, ZMAT1, ZMAT2, ZMAT3, ZMYM2, ZMYM4, ZMYND11, ZMYND12, ZMYND19, ZMYND8, ZNF112, ZNF117, ZNF134, ZNF140, ZNF142, ZNF155, ZNF16, ZNF160, ZNF169,
ZNF175, ZNF177, ZNF18, ZNF180, ZNF181, ZNF182, ZNF184, ZNF185, ZNF189, ZNF19, ZNF195, ZNF197, ZNF200, ZNF204P, ZNF208, ZNF212, ZNF219, ZNF22, ZNF223, ZNF224, ZNF226, ZNF227, ZNF229, ZNF230, ZNF232,
ZNF234, ZNF239, ZNF24, ZNF252P, ZNF252P-AS1, ZNF26, ZNF263, ZNF264, ZNF266, ZNF275, ZNF276, ZNF28, ZNF280C, ZNF282, ZNF283, ZNF286A, ZNF287, ZNF292, ZNF295-AS1, ZNF296, ZNF300, ZNF304, ZNF311, ZNF319, ZNF32,
ZNF322, ZNF324B, ZNF331, ZNF333, ZNF334, ZNF337, ZNF33A, ZNF34, ZNF341, ZNF35, ZNF362, ZNF365, ZNF382, ZNF385A, ZNF385B, ZNF398, ZNF408, ZNF415, ZNF416, ZNF419, ZNF420, ZNF425, ZNF426, ZNF429, ZNF430,
ZNF432, ZNF433, ZNF436, ZNF438, ZNF440, ZNF441, ZNF442, ZNF443, ZNF446, ZNF45, ZNF461, ZNF462, ZNF469, ZNF471, ZNF474, ZNF479, ZNF483, ZNF484, ZNF485, ZNF487, ZNF491, ZNF500, ZNF507, ZNF510, ZNF512B,
ZNF514, ZNF517, ZNF518B, ZNF525, ZNF526, ZNF528, ZNF529, ZNF540, ZNF543, ZNF544, ZNF546, ZNF548, ZNF550, ZNF558, ZNF559-ZNF177, ZNF562, ZNF567, ZNF576, ZNF577, ZNF580, ZNF581, ZNF583, ZNF584, ZNF585A, ZNF585B,
ZNF586, ZNF595, ZNF597, ZNF600, ZNF607, ZNF609, ZNF613, ZNF614, ZNF616, ZNF619, ZNF620, ZNF626, ZNF627, ZNF628, ZNF630, ZNF639, ZNF644, ZNF646, ZNF648, ZNF652, ZNF655, ZNF664, ZNF664-FAM101A, ZNF667, ZNF670, ZNF670-ZNF695,
ZNF672, ZNF674, ZNF675, ZNF677, ZNF684, ZNF687, ZNF691, ZNF692, ZNF695, ZNF70, ZNF703, ZNF704, ZNF705D, ZNF706, ZNF707, ZNF71, ZNF710, ZNF711, ZNF714, ZNF721, ZNF726, ZNF735, ZNF737, ZNF740, ZNF746,
ZNF749, ZNF75A, ZNF75D, ZNF76, ZNF77, ZNF773, ZNF776, ZNF777, ZNF778, ZNF780B, ZNF781, ZNF782, ZNF784, ZNF787, ZNF788P, ZNF791, ZNF792, ZNF799, ZNF800, ZNF804A, ZNF804B, ZNF814, ZNF821, ZNF826P, ZNF83,
ZNF835, ZNF843, ZNF844, ZNF847P, ZNF850, ZNF853, ZNF865, ZNF876P, ZNF878, ZNF883, ZNF890P, ZNF90, ZNF91, ZNF92, ZNF93, ZNFX1, ZNG1C, ZNG1F, ZNHIT2, ZNRD2, ZNRF2, ZP1, ZP2, ZSCAN1, ZSCAN12,
ZSCAN12P1, ZSCAN16, ZSCAN18, ZSCAN2, ZSCAN20, ZSCAN21, ZSCAN23, ZSCAN26, ZSCAN29, ZSCAN31, ZSCAN5A, ZSCAN9, ZSWIM2, ZSWIM3, ZSWIM5, ZYG11A, ZYX

Set: GATA2 (human)
